PD083580
Homo sapiens, Probes & Drugs

Targets (4):
- LCK (LCK proto-oncogene, Src family tyrosine kinase): biochemical pActivity 6.0
- KDR (kinase insert domain receptor): biochemical pActivity 8.38
- TEK (TEK receptor tyrosine kinase): biochemical pActivity 5.08
- AURKA (aurora kinase A): biochemical pActivity 5.46
